Organism: Mus musculus
Source: Gene Ontology annotations
Aspect: cellular component
Evidence codes: IBA biological aspect of ancestor; IDA direct assay; IEA electronic annotation; IMP mutant phenotype; ISO sequence orthology; ISS sequence or structural similarity; NAS non-traceable author statement; TAS traceable author statement

Genes annotated directly (68):
- Amot (angiomotin): is active in, IBA | located in, IDA (part of epithelial cell; part of liver) PMID:17397395; IDA (part of epithelial cell; part of pancreas) PMID:17397395; IDA (part of epithelial cell; part of salivary gland epithelium) PMID:17397395; IEA; 1 more
- Amotl1 (angiomotin-like 1): is active in, IBA | located in, IDA (part of acinar cell; part of lacrimal drainage system) PMID:11733531; IDA (part of epithelial cell; part of pancreas) PMID:17397395; IDA (part of epithelial cell; part of salivary gland epithelium) PMID:17397395; IDA (part of aortic endothelial cell; part of aorta endothelium) PMID:19590046; 2 more
- Amotl2 (angiomotin-like 2): is active in, IBA | located in, IDA PMID:16019084; IDA (part of epithelial cell; part of liver) PMID:17397395; IDA (part of epithelial cell; part of pancreas) PMID:17397395
- Ank3 (ankyrin 3, epithelial): colocalizes with, ISO
- Aoc1 (amine oxidase, copper-containing 1): located in, ISS; ISO
- C1qtnf5 (C1q and tumor necrosis factor related protein 5): located in, IDA (part of pigmented retinal epithelium) PMID:17122142
- Ccnd1 (cyclin D1): located in, IDA (part of intestinal crypt stem cell; part of crypt of lieberkuhn) PMID:21411630
- Cdh5 (cadherin 5): is active in, IBA | located in, IDA (part of blood vessel endothelial cell; part of renal vasculature) PMID:10508865; IDA (part of blood vessel endothelial cell; part of blood vessel) PMID:10508865; IDA (part of blood vessel endothelial cell; part of artery) PMID:10508865
- Cdk4 (cyclin dependent kinase 4): located in, IDA (part of intestinal crypt stem cell; part of crypt of lieberkuhn) PMID:21411630
- Cgn (cingulin): is active in, IBA | located in, NAS PMID:1299356; IDA (part of liver) PMID:22946046; IDA (part of renal cortex) PMID:22946046; IDA (part of duodenum) PMID:22946046; 4 more
- Cgnl1 (cingulin-like 1): is active in, IBA | located in, IDA (part of renal cortex) PMID:22946046; IEA
- Cldn1 (claudin 1): is active in, IBA | located in, IDA PMID:11889141; IDA PMID:12673830; IDA (part of skin) PMID:15775979; IDA (part of epithelial cell; part of metanephros) PMID:16520537; 6 more
- Cldn10 (claudin 10): is active in, IBA | located in, IDA (part of epithelial cell; part of metanephros) PMID:16520537; IEA; ISS
- Cldn11 (claudin 11): is active in, IBA | located in, TAS PMID:10612400; IDA (part of testis) PMID:18308723; IEA; ISS
- Cldn12 (claudin 12): located in, ISS (part of bile canaliculus; part of liver); IEA
- Cldn14 (claudin 14): is active in, IBA | located in, IDA (part of reticular membrane) PMID:17130295; IEA; ISS
- Cldn16 (claudin 16): is active in, IBA | located in, IDA (part of epithelial cell; part of metanephros) PMID:16520537; IEA; ISS; ISO
- Cldn17 (claudin 17): is active in, IBA | located in, IEA; ISS (part of bile canaliculus; part of liver)
- Cldn19 (claudin 19): is active in, IBA | located in, IDA PMID:15883201; IDA PMID:27583434; IEA; ISS; 1 more
- Cldn2 (claudin 2): is active in, IBA | located in, IDA (part of epithelial cell; part of metanephros) PMID:16520537; IDA (part of pancreatic ductal cell; part of pancreatic duct) PMID:22275141; IMP PMID:32149733; IDA PMID:9647647; 1 more
- Cldn3 (claudin 3): is active in, IBA | located in, IDA (part of epithelial cell; part of metanephros) PMID:16520537; IDA (part of epithelial cell; part of small intestine crypt of lieberkuhn) PMID:22155109; IDA (part of epithelial cell; part of intestinal villus) PMID:22155109; IDA (part of pancreatic acinar cell; part of pancreatic duct) PMID:22275141; 6 more
- Cldn4 (claudin 4): is active in, IBA | located in, IDA (part of skin) PMID:15775979; IDA (part of epithelial cell; part of metanephros) PMID:16520537; IDA PMID:20921420; IDA PMID:22696678; 4 more
- Cldn5 (claudin 5): is active in, IBA | located in, IDA (part of pancreatic acinar cell; part of pancreatic duct) PMID:22275141; IDA (part of pancreatic ductal cell; part of pancreatic duct) PMID:22275141; IDA (part of renal cortex) PMID:22946046; IEA; 1 more
- Cldn6 (claudin 6): is active in, IBA | located in, IDA (part of reticular membrane) PMID:17130295; IDA PMID:9892664; IEA
- Cldn7 (claudin 7): is active in, IBA | located in, IDA PMID:16651389; IDA (part of pancreatic acinar cell; part of pancreatic duct) PMID:22275141; IDA (part of pancreatic ductal cell; part of pancreatic duct) PMID:22275141; IDA (part of large intestine crypt of lieberkuhn) PMID:22946046; 3 more
- Cldn8 (claudin 8): is active in, IBA | located in, IDA (part of epithelial cell; part of metanephros) PMID:16520537; IDA (part of distal tubule; part of kidney; part of proximal tubule) PMID:9892664; IEA
- Cldn9 (claudin 9): is active in, IBA | located in, IDA (part of reticular membrane) PMID:17130295; IEA; ISS (part of bile canaliculus; part of liver)
- Ctnnb1 (catenin beta 1): located in, IDA (part of reticular membrane) PMID:17130295
- Ctnnd1 (catenin delta 1): located in, IDA PMID:17130295; IDA (part of reticular membrane) PMID:17130295
- Cxadr (coxsackie virus and adenovirus receptor): is active in, IBA | located in, IDA PMID:17690169; IDA PMID:21269662; IEA; ISO
- Cyth1 (cytohesin 1): located in, IDA (part of intestinal epithelial cell; part of intestine epithelium) PMID:20080746; IEA
- Cyth2 (cytohesin 2): located in, IDA PMID:20080746; IEA
- Cyth3 (cytohesin 3): located in, IDA PMID:20080746; IEA
- Dlg3 (discs large MAGUK scaffold protein 3): located in, IDA PMID:21920314
- Epcam (epithelial cell adhesion molecule): is active in, IBA | located in, ISS; IEA; ISO
- Esam (endothelial cell-specific adhesion molecule): located in, IDA PMID:11847224; IEA
- F11r (F11 receptor): is active in, IBA | located in, IMP (part of early embryonic cell (metazoa); part of trophectoderm) PMID:15494378; IMP (part of epithelial cell; part of trophectoderm) PMID:15494378; IEA; ISO
- Frmd4a (FERM domain containing 4A): is active in, IBA | located in, IDA PMID:20080746; IEA
- Frmd4b (FERM domain containing 4B): is active in, IBA | located in, IDA PMID:20080746; IEA
- Fzd5 (frizzled class receptor 5): located in, IDA (part of chondrocranium cartilage condensation) PMID:23610556
- Igsf5 (immunoglobulin superfamily, member 5): is active in, IBA | located in, IDA PMID:12773569; IEA
- Jam3 (junction adhesion molecule 3): colocalizes with, ISS; IEA; ISO | located in, IDA (part of pigmented epithelial cell; part of pigmented retinal epithelium) PMID:17853450; IEA
- Jaml (junction adhesion molecule like): located in, ISS; ISO
- Lim2 (lens intrinsic membrane protein 2): located in, TAS PMID:9238094
- Magi2 (membrane associated guanylate kinase, WW and PDZ domain containing 2): located in, ISS; ISO
- Marveld2 (MARVEL (membrane-associating) domain containing 2): is active in, IBA | located in, IDA (part of epithelial cell; part of stomach epithelium) PMID:16365161; IDA (part of epithelial cell; part of metanephros epithelium) PMID:16365161; IDA (part of epithelial cell; part of small intestine epithelium) PMID:16365161; IDA (part of epithelial cell; part of inner ear epithelium) PMID:17186462; 3 more
- Marveld3 (MARVEL (membrane-associating) domain containing 3): located in, IDA (part of jejunum) PMID:20164257; ISO; IEA
- Micall2 (MICAL-like 2): located in, IDA PMID:16525024; IEA
- Mpdz (multiple PDZ domain crumbs cell polarity complex component): is active in, IBA | located in, IDA PMID:11689568; IDA PMID:17397395; IEA
- Ocln (occludin): is active in, IBA | located in, IDA PMID:11025210; IDA PMID:14685273; IDA (part of skin) PMID:15775979; IDA (part of metanephros) PMID:16520537; 10 more
- Pard3 (par-3 family cell polarity regulator): located in, IDA PMID:10954424; ISO; ISS; IEA
- Pard6a (par-6 family cell polarity regulator alpha): located in, IDA PMID:10954424; IEA
- Pard6b (par-6 family cell polarity regulator beta): located in, IDA (part of early embryonic cell (metazoa); part of compacted morula) PMID:15950600; IDA (part of early embryonic cell (metazoa); part of inner cell mass) PMID:15950600; IDA (part of trophectodermal cell; part of trophectoderm) PMID:15950600; ISS; 2 more
- Patj (PATJ, crumbs cell polarity complex component): is active in, IBA | located in, ISO; IEA
- Popdc1 (popeye domain cAMP effector 1): is active in, IBA | located in, IDA PMID:16188940; IEA; ISO
- Prkci (protein kinase C, iota): located in, ISO; IEA
- Prkcz (protein kinase C, zeta): located in, IDA (part of keratinocyte) PMID:15775979; IDA (part of early embryonic cell (metazoa); part of compacted morula) PMID:15950600; IDA (part of early embryonic cell (metazoa); part of inner cell mass) PMID:15950600; IDA (part of trophectodermal cell; part of trophectoderm) PMID:15950600
- Rab13 (RAB13, member RAS oncogene family): located in, IDA PMID:11025210; IEA; ISO
- Sh3bp1 (SH3-domain binding protein 1): located in, IDA PMID:22891260; IEA; ISO
- Shroom2 (shroom family member 2): located in, IDA PMID:16684770; IEA
- Tbcd (tubulin-specific chaperone d): located in, ISS; IEA
- Tjap1: located in, IEA; ISO PMID:11602598
- Tjp1: is active in, IBA | located in, IDA PMID:10395790; IDA PMID:11025210; IDA PMID:11689568; IDA PMID:11706048; 33 more
- Tjp3: is active in, IBA | located in, IDA (part of intestinal epithelial cell; part of intestine epithelium) PMID:14622136; IDA (part of intestinal epithelial cell; part of intestine epithelium) PMID:17000770; IEA; ISO
- Ubn1 (ubinuclein 1): located in, IDA PMID:18823282; IEA
- Vapa (vesicle-associated membrane protein, associated protein A): colocalizes with, IEA; ISO | located in, IEA
- Wnk3 (WNK lysine deficient protein kinase 3): located in, IDA PMID:16275913
- Wnk4 (WNK lysine deficient protein kinase 4): located in, IDA PMID:11498583; IEA

Genes annotated directly: located in, IEA (47):
Arhgap17, Arhgef2, Ash1l, Ccdc85c, Cldn20, Cldn25, Cldn34b2, Cldn34b3, Cldn34b4, Cldn34c1, Cldnd1, Crb3, Cyth4, Dsg3, Epb41l4b, Gm1123, Ildr1, Ildr2, Jam2, Lin7a, Lin7b, Lin7c, Lsr, Luzp1, Magi1,
Magi3, Mapk15, Mxra8, Nphp1, Nphp4, Pals1, Pard3b, Pard6g, Pdcd6ip, Plxdc1, Rpgrip1l, Samt2, Samt2b, Samt4, Sapcd2, Sympk, Synpo, Tmem114, Traf4, Vasp, Wwtr1, Yap1

Genes annotated directly: located in, ISO (4):
Adcyap1r1, Apc, Atp7b, Pmp22

Genes annotated directly: located in, IEA; ISO (9):
- Strn (striatin, calmodulin binding protein)
- Rap2b (RAP2B, member of RAS oncogene family)
- Rap2c (RAP2C, member of RAS oncogene family)
- Mtdh (metadherin)
- Dlg1 (discs large MAGUK scaffold protein 1)
- Eppk1 (epiplakin 1)
- Rapgef2 (Rap guanine nucleotide exchange factor (GEF) 2)
- Tgfbr1 (transforming growth factor, beta receptor I)
- Clmp (CXADR-like membrane protein)

Genes annotated directly: is active in, IBA | located in, IEA; ISO (4):
- Cldn13 (claudin 13)
- Frmpd2 (FERM and PDZ domain containing 2)
- Pof1b (premature ovarian failure 1B)
- Tjp2

Genes annotated directly: is active in, IBA (5):
Samt1d, Popdc2, Tacstd2, Popdc3, Ocel1

Genes annotated directly: is active in, IBA | located in, IEA; ISS (4):
- Cldn22 (claudin 22)
- Cldn15 (claudin 15)
- Cldn18 (claudin 18)
- Cldn23 (claudin 23)

Genes annotated directly: is active in, IBA | located in, IEA (10):
- Cldn34c2 (claudin 34C2)
- Cldn34c6 (claudin 34C6)
- Cldn34a (claudin 34A)
- Cldn24 (claudin 24)
- Cldn34d (claudin 34D)
- Samt3 (spermatogenesis associated multipass transmembrane protein 3)
- Cldn34c4 (claudin 34C4)
- Cldn34c5 (claudin 34C5)
- Cldn34b1 (claudin 34B1)
- Cldn34c3 (claudin 34C3)

Genes annotated directly: located in, ISS; IEA; ISO (4):
Mpp7, Usp53, Rigi, Ect2

GO term: bicellular tight junction
An occluding cell-cell junction that is composed of a branching network of sealing strands that completely encircles the apical end of each cell in an epithelial sheet; the outer leaflets of the two interacting plasma membranes are seen to be tightly apposed where sealing strands are present. Each sealing strand is composed of a long row of transmembrane adhesion proteins embedded in each of the two interacting plasma membranes.
Identifier: GO:0005923
Synonyms: zonula occludens
Parent terms: is a tight junction; part of apical junction complex
